estrogen catabolic process (GO:0006711)
Homo sapiens, miEAA, GO Annotations indirect mature

microRNAs (2):
hsa-miR-124-3p, hsa-miR-199a-5p
